Organism: Homo sapiens
Source: DISEASES (Jensen lab), knowledge channel; confidence from 1 to 5

Genes annotated directly (1):
- CYP7B1 (cytochrome P450 family 7 subfamily B member 1): confidence 5, MedlinePlus

Term: hereditary spastic paraplegia 5A
A hereditary spastic paraplegia that is characterized by progressive muscle weakness and paraplegia and has material basis in mutation in the CYP7B1 gene on chromosome 8q12.
Identifier: DOID:0110810
Synonyms: autosomal recessive spastic paraplegia 5A; autosomal recessive spastic paraplegia type 5A; SPG5A
Parent terms: is a autosomal recessive disease; is a hereditary spastic paraplegia
